t56-vastus-lateralis_female_4w
Rattus norvegicus (genes given as human orthologs), Harmonizome dataset MoTrPAC Rat Endurance Exercise Training

rat tissue sample identified by [tissue]_[sex]_[age in weeks] (Molecular Transducers of Physical Activity Consortium)

Set type: tissue sample
Association: gene-tissue sample association by differential expression of gene across tissue samples
Measurement: gene expression by RNA-seq

High expression (39):
LGI3 MGST3 CKMT2 PAQR4 ZBTB33 NUDT8 GOT1 SIPA1L2 PRDX2 MB UQCRQ PADI2 LIPE MYO10 FABP4 RAB27A ATP1B1 EFR3B TMEM65 DMAC2L ADGRG1 CIAPIN1 MLYCD HSPB6 NDUFA12
ACADVL PPIP5K1 TANGO2 DGLUCY PRDX5 NOS3 ATP5MC3 NDUFA6 GSTO1 MTCO2P12 ACTN2 COX8BP HERPUD1 FGD5

Low expression (9):
PRKAG3, CAMK2A, STBD1, SRPK3, PSTPIP2, CALM2, MLLT3, STRBP, ACTN3
